Compound: FLOXURIDINE
Species: Homo sapiens
Database: DGIdb

Targets (14):
- BCL2 (BCL2 apoptosis regulator): NCI
- ENO2 (enolase 2): NCI
- CYP1A2 (cytochrome P450 family 1 subfamily A member 2): DTC
- PIK3CA (phosphatidylinositol-4,5-bisphosphate 3-kinase catalytic subunit alpha): JAX-CKB
- ABCC5 (ATP binding cassette subfamily C member 5): DTC
- IDH1 (isocitrate dehydrogenase (NADP(+)) 1): DTC
- CYP2C9 (cytochrome P450 family 2 subfamily C member 9): DTC
- CYP2C19 (cytochrome P450 family 2 subfamily C member 19): DTC
- TYMS (thymidylate synthetase): inhibitor; ChEMBL, ClearityFoundationClinicalTrial, TEND, TdgClinicalTrial
- CYP2D6 (cytochrome P450 family 2 subfamily D member 6 (gene/pseudogene)): DTC
- ERBB2 (erb-b2 receptor tyrosine kinase 2): NCI
- DNMT1 (DNA methyltransferase 1): NCI
- FAS (Fas cell surface death receptor): NCI
- CYP3A4 (cytochrome P450 family 3 subfamily A member 4): DTC
